Organism: Caenorhabditis elegans
Source: TargetScan Worm 6.2
Method: predicted from conserved seed matches in 3' UTRs; 8mer sites are usually the strongest, then 7mer-m8 and 7mer-A1

Predicted targets with a conserved site (1):
- lin-14 (Protein lin-14)

microRNA family (representative): cel-miR-45
